Disease: hereditary spherocytosis type 5
Species: Homo sapiens
Database: Rat Genome Database disease ontology annotations
Description: A hereditary spherocytosis that has material basis in a mutation of the EPB42 gene on chromosome 15q15.2.
Identifier: DOID:0110920
Synonyms: EPB42-RELATED CONDITION; hereditary spherocytosis 5; HS5; SPH5; spherocytosis type 5
Parent terms: is a autosomal recessive disease; is a hereditary spherocytosis
Evidence codes: EXP inferred from experiment; IAGP association of genotype and phenotype

Genes annotated directly (1):
- EPB42 (erythrocyte membrane protein band 4.2): EXP from CTD; IAGP from ClinVar; IAGP from OMIM; 5 more
